Organism: Mus musculus
Source: Enrichr library MGI Mammalian Phenotype 2017
Set type: genes associated with a phenotype

Genes (56):
Hoxa3, Sostdc1, Col11a1, Chst11, Tcof1, Fgfr1, Pitx1, Tgfb2, Xylt1, Ski, Pappa2, Satb2, Hspg2, Pthlh, Ror2, Loxl3, Prickle1, Bmp5, Brd4, Gsc, Hand2, Zeb1, Wnt5a, Egfr, Cask,
Trps1, Zic5, Six1, Baz1b, Rfng, Phex, Rspo2, Ednra, Mmp2, Ccn2, Ryk, Msx1, Cacna1s, Dlx5, Ltbp1, Chrd, Pds5b, Tfap2a, Ihh, Chuk, Limk2, Vegfa, Pdpk1, Pth1r, Col2a1,
Lmna, Tbx1, Foxc1, Sh3pxd2b, Sox9, Mmp14

Gene set: MP:0000088 short mandible
